Therapeutic Target Database, clinical trial target

Drugs by highest clinical status
Phase 3: Beremagene geperpavec

Function: Stratified squamous epithelial basement membrane protein that forms anchoring fibrils which may contribute to epithelial basement membrane organization and adherence by interacting with extracellular matrix (ECM) proteins such as type IV collagen.
Synonyms: Longchain collagen; Long-chain collagen; LC collagen; Collagen alpha1(VII) chain; Collagen alpha-1(VII) chain
Gene: COL7A1
Target: Collagen VII (COL7A1)
